# 'de novo' pyrimidine nucleobase biosynthetic process

Organism: Schizosaccharomyces pombe
Source: Gene Ontology annotations
Aspect: biological process
Evidence codes: IBA biological aspect of ancestor; IEA electronic annotation; IGI genetic interaction; IMP mutant phenotype; ISO sequence orthology

The chemical reactions and pathways resulting in the formation of pyrimidine nucleobases, 1,3-diazine, organic nitrogenous bases, beginning with the synthesis of a pyrimidine ring from simpler precursors.

Genes annotated directly (8):
- arg5 (arginine specific carbamoyl-phosphate synthase subunit Arg5): involved in, IEA
- cts1 (CTP synthase Cts1): involved in, ISO
- ura1 (bifunctional carbamoyl-phosphate synthase/aspartate carbamoyltransferase Ura1): involved in, IGI with SGD:S000003666 PMID:8590465; IEA; IBA
- ura2 (dihydroorotase Ura2): involved in, IBA
- ura3 (dihydroorotate dehydrogenase): involved in, IEA; IBA
- ura4 (orotidine 5'-phosphate decarboxylase Ura4): involved in, IGI with UniProtKB:P08244 PMID:2834100; IEA; IBA
- ura5 (orotate phosphoribosyltransferase Ura5): involved in, IMP PMID:22198627; IBA; IEA
- ura6 (uridylate kinase): involved in, IEA; ISO

Identifier: GO:0006207
Synonyms: 'de novo' pyrimidine base anabolism; 'de novo' pyrimidine base biosynthesis; 'de novo' pyrimidine base biosynthetic process; 'de novo' pyrimidine base formation; 'de novo' pyrimidine base synthesis
Parent terms: is a pyrimidine nucleobase biosynthetic process
